# PMC9886283-Table1.XLSX-target Module Dn symbol-Unnamed 7

Organism: Homo sapiens
Source: Enrichr library Rummagene signatures
Set type: gene sets mined from supplementary tables of open-access papers
Resource: https://rummagene.com/

Labelled down (1756):
A2M, AARS1, AARSD1, ABCA8, ABCC6, ABCF3, ABHD4, ABL1, ACADVL, ACAT2, ACD, ACLY, ACOT13, ACOT9, ACP5, ACTL6B, ACTN4, ACYP1, ADAM10, ADAM17, ADAM9, ADAMTS6, ADD3, ADGRE2, ADGRE5,
ADGRG1, ADGRL4, ADH5, ADI1, ADK, ADM, ADO, ADRA2C, AGGF1, AGPAT4, AGPAT5, AHI1, AHNAK, AHR, AKAP7, AKR1C1, AKR1C2, AKR1C3, AKR1C4, AKR7A2, AKR7A3, AKR7L, AKT1, ALAS1, ALDH3B1,
ALDOA, ALOX5AP, ALPK1, AMDHD2, AMIGO2, AMPD2, ANGEL2, ANGPT2, ANKH, ANKRD12, ANKRD26, ANKRD27, ANO10, ANO2, ANP32B, ANTKMT, ANXA2, ANXA2P2, ANXA4, ANXA7, APAF1, APBA3, APEX1, APLP1, APOL1,
APOL2, APOL3, APOL4, APP, APPBP2, AQP4, ARAP1, ARF6, ARFGEF1, ARFIP2, ARG2, ARHGAP1, ARHGAP10, ARHGAP33, ARHGAP45, ARHGEF17, ARHGEF7, ARID3A, ARID3B, ARID4B, ARL14, ARL2, ARL3, ARL5A, ARL6IP5,
ARL8B, ARMC6, ARNT2, ARPP19, ARRB1, ARRB2, ARSB, ASAP2, ASB1, ASCC3, ASF1B, ASGR1, ASPM, ASS1, ASTN1, ATF1, ATF2, ATF3, ATF5, ATF6, ATG101, ATG3, ATG4B, ATMIN, ATP13A3,
ATP1B1, ATP5F1D, ATP6V0B, ATP6V0D1, ATP6V0E2, ATP6V1B2, ATP6V1D, ATP6V1H, ATPAF2, ATRAID, ATXN10, AZGP1, B3GALT4, B4GALT2, B4GAT1, B9D1, BACE1, BAD, BAG3, BAG6, BANF1, BAP1, BCL2L11, BCL2L13, BCL7A,
BCL7B, BECN1, BET1, BIN3, BIRC5, BLCAP, BLMH, BLNK, BLTP2, BLVRA, BMP2, BNIP3L, BORA, BRD8, BRD9, BRF2, BRMS1, BTBD8, BUB1, BUB1B, BUD23, BYSL, BZW1, C1GALT1C1, C1QBP,
C1QTNF1, C2, C2CD2, C2CD3, C2CD5, CABP1, CACNA1C, CACNA1G, CACNA2D1, CACNB1, CALU, CAMK1D, CAMK2G, CAMP, CAMSAP2, CAMTA2, CANT1, CAP1, CAPN1, CAPN10, CAPN11, CAPNS1, CASC3, CASK, CASKIN2,
CASP1, CASP3, CASP7, CAST, CBFA2T2, CBLC, CBLN1, CBX7, CBX8, CCDC106, CCDC47, CCDC69, CCDC85B, CCDC86, CCDC92, CCK, CCL11, CCL13, CCL20, CCL22, CCL8, CCN1, CCNA2, CCNB1, CCNB2,
CCND1, CCND3, CCNF, CCNG1, CCNH, CCPG1, CCR2, CCR4, CCRL2, CCT4, CCT5, CCT7, CD28, CD37, CD59, CD86, CD9, CDA, CDC20, CDC25A, CDC25B, CDC25C, CDC40, CDC42, CDC45,
CDC6, CDCA4, CDCA8, CDK1, CDK17, CDK4, CDK5, CDK7, CDKL1, CDKN2A, CDKN3, CDT1, CEBPB, CEBPZ, CELSR2, CEMIP2, CENPA, CENPF, CEP192, CEP350, CEP43, CEP55, CEP83, CETN3, CHAC1,
CHD5, CHEK2, CHERP, CHIC2, CHN2, CHPF, CHRNA10, CHST2, CHTOP, CIDEA, CIRBP, CKAP4, CKAP5, CKS1B, CLCC1, CLDN5, CLEC1A, CLIC4, CLIP1, CLIP3, CLN3, CLSTN1, CLTB, CLTC, CLU,
CNDP2, CNIH1, CNIH4, CNNM1, CNNM4, CNOT6, CNP, CNR1, CNTN2, CNTNAP2, COA3, COASY, COG2, COG4, COG5, COG7, COIL, COL16A1, COL4A2, COL5A2, COL9A1, COLEC12, COMMD3, COMMD4, COMMD9,
COPB2, COPG1, COQ6, CORO1A, COTL1, COX8A, CPE, CPNE3, CPSF1, CPSF4, CPTP, CRABP1, CRABP2, CREB1, CRK, CRTAP, CRTC1, CRYZ, CSF1R, CSF3R, CSK, CSNK1A1, CSNK1E, CSRP1, CTF1,
CTNNA2, CTNNBIP1, CTNND1, CTNND2, CTPS1, CTSB, CTSD, CTSF, CTSL, CTSV, CUEDC1, CUEDC2, CUX1, CWF19L1, CX3CR1, CYB561, CYB5R4, CYCS, CYP11A1, CYP2D6, CYP2D7, CYP4F11, CYP4F12, CYP4F2, CYP7A1,
CYREN, CYTH4, DAB2, DAG1, DAGLA, DAPP1, DBF4, DCTD, DCXR, DDB2, DDIT4, DDX19A, DDX39A, DDX54, DECR1, DENND1B, DEPTOR, DERA, DFFB, DGCR2, DGKQ, DGLUCY, DHFR, DHFR2, DHRS7,
DHX35, DIPK1A, DKK2, DLD, DLGAP1, DLGAP5, DMXL1, DNAJA3, DNAJB1, DNAJB6, DNAJC9, DNM1L, DNMT3A, DOCK4, DOCK9, DOK5, DOP1B, DPH2, DPYSL2, DRAP1, DSC1, DSG1, DTWD1, DTX3, DUS1L,
DUSP14, DUSP3, DVL1, DVL1P1, DYNLRB1, DYNLT3, DZIP3, E2F4, EBF2, EBNA1BP2, EBP, ECH1, ECI2, ECPAS, EDA, EDF1, EDIL3, EEA1, EEF1A2, EEF1B2, EFCAB11, EFCAB14, EFCC1, EGFL6, EHBP1L1,
EHD3, EIF1AX, EIF1AY, EIF2S1, EIF2S2, EIF3K, EIF4EBP1, EIF4G2, EIF5, ELAC2, ELAVL1, ELOVL6, ELP1, EMC1, EMP1, EMSY, ENOPH1, ENTPD3, ENTPD7, ENTREP1, EP300, EPB41L2, EPN3, EPRS1, ERBB2,
ERBB4, ERCC8, ERG, ERG28, ERGIC2, ERLIN2, ERO1A, ESM1, ESR2, ETFB, ETV4, EVI2A, EXD2, EXOSC4, EXT1, EZH2, FABP5, FABP5P3, FAM149B1, FAM20B, FAM53C, FAN1, FASTKD3, FASTKD5, FAT2,
FBN2, FBXO21, FBXO38, FBXO42, FBXO7, FCHSD2, FDFT1, FEZ2, FFAR3, FGD2, FGF5, FGFBP1, FH, FHOD3, FICD, FIS1, FKBP14, FKBP1A, FKBP1C, FKBP4, FLNB, FLOT1, FLT1, FOLR1, FOLR2,
FOLR3, FOSL1, FOSL2, FOXF2, FOXK2, FOXM1, FOXO4, FPR2, FPR3, FRMPD1, FRS2, FSTL1, FTSJ1, FUT1, FXN, FYB1, FYN, FZD5, G0S2, G3BP1, GAB1, GAB2, GAB4, GABPB1, GABRA1,
GABRD, GADD45A, GAL3ST4, GALE, GALNT1, GALNT11, GALNT12, GAMT, GATAD1, GATB, GATD3, GBP1, GBP2, GBP3, GCKR, GCLC, GCLM, GDAP1, GDAP1L1, GDAP2, GDE1, GDF15, GET1, GFI1, GFPT1,
GFUS, GGCT, GID4, GINS2, GJA1, GLI3, GLOD4, GLRX, GLS2, GLT8D1, GLUL, GMDS, GMNN, GMPS, GNA13, GNAI2, GNAS, GNB2, GNB5, GNG3, GNG4, GNL3L, GNPDA1, GOLM1, GOLPH3L,
GOLT1B, GPALPP1, GPATCH1, GPATCH2L, GPATCH8, GPN1, GPNMB, GPR107, GPR157, GPR162, GPR19, GPR42, GPR65, GPS1, GRB7, GRK3, GRK6, GRN, GRTP1, GSE1, GTF2A2, GTF2B, GTF2E2, GTF2IRD1, GTPBP8,
GUCY1B1, GUK1, GUSB, H1-10, H2AC18, H2AC19, H2AZ1, H2BC13, H2BC5, HADH, HAPLN2, HAT1, HAX1, HCFC1, HCK, HDAC2, HDAC5, HDAC9, HDGFL3, HIF1A, HINFP, HIPK2, HIRIP3, HJURP, HK3,
HLA-DMB, HLA-DQB1, HLA-DQB2, HLTF, HMG20B, HMGCS1, HMGN1, HMGXB3, HMMR, HMOX1, HNRNPAB, HNRNPF, HNRNPH3, HOMER3, HOPX, HOXA10, HOXC8, HPCAL1, HPN, HPS1, HPSE, HRH3, HRK, HSBP1, HSD11B1,
HSD17B10, HSD17B11, HSF2, HSP90B1, HSP90B2P, HSPA1A, HSPA1L, HSPA5, HSPA8, HSPA9, HSPB1, HSPB3, HSPB6, HSPD1, HSPE1, HYOU1, IARS1, IARS2, ICAM5, ICMT, IDS, IER3, IFITM2, IFITM3, IFRD2,
IFT38, IGF1R, IGF2BP2, IGF2R, IL10RA, IL15, IL23A, IL24, IL7R, ILK, ILKAP, IMPACT, IMPDH1, ING3, ING4, INHBB, INPP1, INTS14, INTS3, IP6K2, IPO13, IPO5, IRAK1, ISOC2, IST1,
ITGA10, ITGB1BP1, ITGB1BP2, ITGB3BP, ITGB5, ITGBL1, ITIH2, ITIH3, ITM2C, ITPKC, ITPR1, ITSN1, ITSN2, IZUMO4, JADE2, JAG2, JCAD, JMJD6, JUN, KANK2, KAT2A, KAT6A, KAT7, KATNA1, KAZALD1,
KCNAB3, KCNK3, KCNN2, KCNQ2, KCTD13, KCTD5, KDELR2, KDM5B, KEAP1, KHDC4, KIAA0319, KIF15, KIF20A, KIF2C, KIF5C, KIFBP, KIFC1, KITLG, KLF2, KLF8, KLHDC2, KLHL3, KLK1, KLRG1, KPNA2,
KPNA4, KRT10, KRT14, KRT18, KRT2, KRT23, KRT32, KRT33A, KRT6A, KRT6B, KRT6C, KTN1, LAGE3, LAMC3, LAPTM5, LARP7, LASP1, LAT2, LATS1, LAX1, LBR, LDAF1, LDB1, LDLRAP1, LGALS2,
LGI1, LGMN, LGR4, LHCGR, LIG1, LILRA1, LILRA2, LILRA3, LILRA4, LILRA6, LILRB1, LILRB2, LILRB5, LIN37, LIN7B, LIPA, LMNB2, LONP1, LPGAT1, LPP, LRCH3, LRIG2, LRP10, LRP1B, LRP6,
LRPAP1, LRRC32, LRRC41, LRRC49, LRRC8E, LRRK1, LRRTM4, LSM2, LSM3, LSM4, LSM5, LSM6, LTA4H, LTBP3, LY6H, LYPLA1, LYRM1, LYRM4, LZTS1, MACF1, MACO1, MAGT1, MAK16, MALT1, MAN1A2,
MANSC1, MAP1B, MAP1S, MAP2, MAP2K7, MAP3K13, MAP3K2, MAP3K6, MAP3K9, MAP4, MAP4K2, MAP4K5, MAPK1, MAPK1IP1L, MAPK3, MAPK8IP2, MAPK9, MAPKAPK2, MAPRE2, MAPRE3, MAST1, MAST2, MATN1, MB, MBD4,
MBNL1, MBNL3, MBOAT7, MBTD1, MBTPS1, MC4R, MCCC1, MCCC2, MCF2, MCM10, MCM2, MCM3, MCM5, MCMBP, MCOLN3, MCPH1, MCUB, MCUR1, MED14, MELK, MEST, METTL1, METTL25B, MFN2, MGMT,
MIA3, MID1, MID2, MIF, MKRN2, MLEC, MLLT10, MMD, MMP2, MMP28, MOB1A, MORF4L2, MOSPD2, MPZL1, MRFAP1, MRFAP1L1, MRM2, MRM3, MRPL12, MRPL17, MRPL19, MRPL20, MRPL4, MRPL42, MRPL48,
MRPL58, MRPS12, MRPS16, MRPS2, MRPS27, MRPS31, MRPS33, MRPS34, MRTO4, MSANTD2, MSANTD3-TMEFF1, MSH3, MSL1, MSN, MSRB2, MST1, MST1L, MT1X, MT2A, MTFR1, MTHFD2, MTIF2, MTMR11, MTMR3, MUTYH,
MVD, MVP, MYBL2, MYBPH, MYCBP, MYCBP2, MYL12A, MYL12B, MYL9, MYLK3, MYO15B, MYO1C, MYO1F, N4BP2L1, NAA40, NACC2, NAGLU, NALF2, NAXD, NCBP1, NCOA3, NCS1, NDC1, NDUFAF4, NDUFB11,
NDUFB4, NEB, NECTIN1, NEK2, NELFB, NELFE, NENF, NET1, NEU1, NFE2L2, NFE2L3, NFKBIB, NFKBIE, NFU1, NHEJ1, NHERF1, NHP2, NIN, NIPSNAP1, NIT1, NIT2, NKAIN1, NLE1, NME3, NMT1,
NNT, NOL3, NOLC1, NOP2, NOP53, NOP56, NOTCH3, NOTCH4, NPC1, NPC2, NPDC1, NPEPL1, NPHP4, NPTX2, NR0B2, NR2F6, NRDC, NRIP1, NSMAF, NSUN3, NUCB2, NUDCD3, NUDT1, NUDT9, NUMB,
NUP107, NUP188, NUP210, NUP37, NUP62, NUP85, NUP88, NUP93, NUSAP1, NVL, NXPH4, NXT1, NXT2, OGG1, OLR1, OMG, OR10H3, OR10H4, OR12D3, ORM1, ORM2, OSBPL10, OSBPL2, OSGIN2, OTULINL,
OVOL1, OXA1L, OXSR1, P2RX1, P3H2, P3H3, P4HA2, PAFAH1B3, PAK4, PAN2, PAPSS2, PARD6A, PARP1, PARP2, PARP6, PBX1, PBX3, PBXIP1, PCBD1, PCCB, PCDH12, PCDH17, PCF11, PCM1, PCMT1,
PCNA, PDCD11, PDCD1LG2, PDE6B, PDE6D, PDGFRL, PDHX, PDIA5, PDLIM1, PDLIM3, PDP1, PDS5A, PDYN, PEBP1, PEG10, PEX14, PEX26, PEX5L, PFDN5, PFKL, PFN1, PGAM1, PGAM4, PGAP1, PGAP4,
PGBD5, PGLS, PGM1, PGPEP1, PGRMC1, PHB1, PHC1, PHGDH, PHKB, PHKG2, PHLDA2, PHLDA3, PI4K2A, PIGH, PIGQ, PIK3C2B, PILRB, PIN1, PIP4K2B, PIP5K1C, PITPNM1, PKD1, PKD2, PKMYT1, PKP2,
PLA2G12A, PLA2G15, PLA2G4A, PLEKHA5, PLEKHF1, PLEKHJ1, PLEKHM1, PLIN2, PLK1, PLOD3, PLP2, PLS1, PLSCR3, PLXNB2, PMF1, PMF1-BGLAP, PMM2, PNKP, PNP, POLD1, POLD2, POLD4, POLE2, POLI, POLR1C,
POLR2F, POLR2I, POLR2K, POLR2L, PON3, POP1, POP4, POP5, POU2F1, PPA2, PPFIA2, PPFIBP1, PPIB, PPIC, PPIE, PPP1R16B, PPP2CB, PPP2R1B, PPP2R2A, PPP2R3C, PPP2R5A, PPP2R5B, PPP2R5E, PPP4R2, PRAF2,
PRC1, PRDM2, PRDX3, PRDX4, PRIM1, PRKACB, PRKCG, PRKCSH, PRKRA, PRMT2, PRMT3, PRMT5, PRODH, PRPF39, PRPF4, PRPF40A, PRPF6, PRR7, PRSS23, PRUNE1, PRUNE2, PSEN2, PSIP1, PSMA1, PSMB1,
PSMB3, PSMB4, PSMB8, PSMD10, PSMD2, PSMD4, PSMD9, PSME1, PSME2, PSME3IP1, PSMG1, PSMG2, PSRC1, PTBP1, PTBP2, PTCH1, PTDSS1, PTGES3L-AARSD1, PTGFR, PTGIR, PTGIS, PTK2, PTPN12, PTPN2, PTPRK,
PTPRN2, PTPRO, PTTG1, PTTG2, PTTG3P, PUF60, PWP1, PXDC1, PXDN, PXMP2, PXN, PYCR1, PYGL, RAB11B, RAB1B, RAB1C, RAB27A, RAB27B, RAB36, RAB5IF, RAB6B, RABGAP1, RAC2, RACGAP1, RAD23A,
RAD51AP1, RAE1, RAN, RANBP10, RAP1GAP, RAP2B, RASA1, RASA2, RASAL1, RASSF2, RB1, RBBP8, RBM14, RBM14-RBM4, RBM15B, RCBTB2, RCN1, REEP5, REL, REST, RFC2, RFNG, RFTN1, RFXANK, RGCC,
RGL2, RGS16, RGS17, RHEB, RHOA, RHOBTB1, RHOG, RHOT2, RIC8A, RIC8B, RIMS2, RMND5B, RNASE6, RNASEH2A, RND3, RNF126, RNF128, RNF170, RNF40, RNH1, RNMT, RNPS1, ROBO3, RPA1, RPA2,
RPA3, RPIA, RPL14, RPL15, RPL26, RPL26L1, RPL35A, RPL6, RPN1, RPP30, RPRM, RPS27A, RPS4X, RPS6KA1, RPS6KA6, RPS6KB1, RPS8, RRAD, RRAGA, RRM2, RRP1B, RRP8, RTF2, RTN2, RTRAF,
RUBCN, RUVBL1, RXYLT1, RYR1, S100A4, S100A6, S100A8, SACM1L, SAE1, SAFB, SAR1A, SARDH, SAT1, SATB2, SCAMP5, SCAND1, SCARB1, SCCPDH, SCRN1, SDC1, SDC2, SDF4, SDHB, SDS, SEC11A,
SEC23B, SEC24C, SEC61A1, SEC61G, SECISBP2L, SEH1L, SEMA3F, SEMA4G, SEMA6B, SEMA6D, SERINC3, SERPINA7, SERPINB6, SET, SETBP1, SETSIP, SGCB, SGCG, SH2B1, SH2D2A, SH3BGR, SHB, SHOC2, SHROOM2, SIAH2,
SIRPA, SIRT4, SKIC2, SKIC8, SLAMF1, SLC11A2, SLC14A2, SLC17A5, SLC19A2, SLC25A13, SLC25A32, SLC25A4, SLC25A5, SLC27A6, SLC2A6, SLC2A9, SLC31A1, SLC35B1, SLC35F2, SLC37A4, SLC38A1, SLC44A4, SLC4A1AP, SLC4A7, SLC52A1,
SLC52A2, SLC67A2, SLC6A12, SLC6A13, SLC6A9, SLC7A1, SLC7A5, SLC8A1, SLC9A6, SLCO3A1, SLFN12, SLFN12L, SLIRP, SLTM, SMAD5, SMARCA4, SMARCC1, SMARCD1, SMARCD2, SMC1A, SMC4, SMG6, SMIM7, SMIM8, SMNDC1,
SNAI2, SND1, SNF8, SNRNP40, SNRPA, SNRPD1, SNRPE, SNRPF, SNW1, SNX11, SNX13, SNX6, SNX7, SOD2, SORCS3, SOSTDC1, SOX13, SOX18, SOX4, SP100, SPAG5, SPAG7, SPARCL1, SPATA20, SPCS1,
SPINT1, SPOCK1, SPON2, SPR, SPRED2, SPSB1, SPSB3, SPTLC2, SQSTM1, SRGAP3, SRM, SRPRA, SRSF6, SSB, SSNA1, SSR4, SSRP1, ST13, ST13P4, ST13P5, ST3GAL2, STAMBP, STAP1, STAP2, STARD7,
STAT4, STIM1, STK11, STK16, STK17B, STK25, STK38, STK4, STMN1, STOM, STOML2, STUB1, STX4, STX8, STXBP1, STXBP2, STYXL1, SULF1, SULT4A1, SUPT16H, SUPV3L1, SUV39H1, SUZ12, SYN1, SYNE2,
SYNGR2, SYNPO, SYPL1, SZRD1, TACC3, TACSTD2, TAF6L, TAGLN3, TAPBP, TASOR2, TBC1D10B, TBC1D5, TBP, TBPL1, TCEA2, TCERG1, TDRKH, TEAD3, TECPR2, TEKT2, TENM3, TENT4A, TEP1, TERF2IP, TESK1,
TEX10, TFPI2, TFR2, THAP1, THAP11, THBS2, THBS3, THG1L, THOC6, TIA1, TIE1, TIMM17A, TIMM17B, TIMM9, TIMP4, TIPIN, TJP1, TK1, TLCD3A, TLE1, TLK2, TM4SF5, TM7SF2, TM9SF2, TM9SF3,
TMCO1, TMED10, TMEFF1, TMEM109, TMEM11, TMEM127, TMEM140, TMEM147, TMEM176A, TMEM248, TMEM39B, TMEM40, TMEM43, TMEM50A, TMEM97, TMOD2, TMPRSS3, TMUB2, TNFRSF10A, TNFRSF10B, TNFRSF10C, TNFRSF10D, TNFRSF17, TNFRSF21, TNFRSF25,
TNIP1, TNKS, TNNC1, TNPO2, TNS3, TOMM34, TOMM70, TOP1, TOP2A, TOP2B, TOR1A, TOX4, TP53, TP53BP1, TP53BP2, TPGS2, TPI1, TPM1, TPR, TPTEP2-CSNK1E, TPX2, TRA2B, TRAF6, TRAK2, TRAM2,
TRAP1, TRAPPC3, TRDMT1, TREX2, TRIB1, TRIB3, TRIM23, TRIM62, TRIM8, TRIP6, TRMT1, TRMU, TROAP, TRPM4, TSG101, TSGA10, TSKS, TSKU, TSPAN14, TSPAN2, TSPAN3, TSPAN4, TSPAN6, TSR1, TTC1,
TTC19, TTF2, TTLL3, TUBA1A, TUBA4A, TUBB6, TUBD1, TUSC2, TUSC3, TUT7, TWF2, TXLNA, TXN, TXNDC9, TXNRD1, TYMS, UBAP2L, UBE2A, UBE2C, UBE2H, UBE2L6, UBE2Q1, UBE2S, UBE3C, UBL4A,
UBQLN2, UBR4, UBTD1, UCHL5, UFM1, UGDH, UMPS, UNC13A, UPF3B, UQCRC1, UQCRC2, UQCRQ, URI1, USF2, USP1, USP10, USP16, USP2, USP22, USP24, USP27X, USP32, USP6, UTP18, VAC14,
VAPA, VAPB, VAT1, VCL, VCPIP1, VDAC1, VDR, VEGFA, VGLL4, VILL, VIM, VIPR2, VKORC1, VPS28, VPS35, VPS37C, VPS9D1, VRK1, VTI1B, WARS1, WASHC4, WASHC5, WDR13, WDR25, WDR48,
WDR82, WDTC1, WFS1, WIPF2, WIPI1, WNT5B, WWC2, WWTR1, XBP1, XPO1, XPO6, XPOT, YARS1, YBX3, YKT6, YME1L1, YOD1, YPEL1, YTHDC2, YWHAE, ZBP1, ZBTB17, ZBTB3, ZBTB43, ZDHHC6,
ZEB1, ZFP2, ZFP36, ZFP36L1, ZFYVE26, ZKSCAN3, ZKSCAN4, ZKSCAN8, ZMYM4, ZNF112, ZNF124, ZNF136, ZNF174, ZNF219, ZNF248, ZNF267, ZNF32, ZNF333, ZNF354A, ZNF395, ZNF426, ZNF428, ZNF532, ZNF557, ZNF558,
ZNF609, ZNF670, ZNF711, ZNF750, ZNF804A, ZSWIM8

Study: PMC9886283
